microRNA set: mTOR signaling pathway
Species: Rattus norvegicus
Database: miEAA, KEGG mature

microRNAs (26):
- rno-miR-320-3p
- rno-miR-200a-3p
- rno-miR-30c-1-3p
- rno-let-7a-5p
- rno-miR-144-3p
- rno-miR-29a-3p
- rno-miR-132-3p
- rno-miR-30a-5p
- rno-miR-206-3p
- rno-miR-141-3p
- rno-miR-212-3p
- rno-miR-199a-5p
- rno-miR-133a-5p
- rno-miR-21-5p
- rno-miR-26b-5p
- rno-miR-216a-5p
- rno-miR-384-5p
- rno-miR-1-3p
- rno-miR-26a-5p
- rno-miR-351-5p
- rno-miR-21-3p
- rno-miR-139-5p
- rno-miR-378a-3p
- rno-miR-19b-3p
- rno-miR-290
- rno-miR-145-5p
